microRNA set: Atorvastatin
Species: Homo sapiens
Database: miEAA, SM2miR mature

microRNAs (40):
- hsa-miR-323b-5p
- hsa-miR-892a
- hsa-miR-583
- hsa-miR-1267
- hsa-miR-555
- hsa-miR-892b
- hsa-miR-409-5p
- hsa-miR-190b-5p
- hsa-miR-448
- hsa-miR-500a-5p
- hsa-miR-182-5p
- hsa-miR-601
- hsa-miR-760
- hsa-miR-224-5p
- hsa-miR-146b-5p
- hsa-miR-539-5p
- hsa-miR-487a-3p
- hsa-miR-1255a
- hsa-miR-647
- hsa-miR-222-3p
- hsa-miR-770-5p
- hsa-miR-221-3p
- hsa-miR-651-5p
- hsa-miR-1227-3p
- hsa-miR-654-5p
- hsa-miR-573
- hsa-miR-661
- hsa-miR-194-5p
- hsa-miR-935
- hsa-miR-147a
- hsa-miR-553
- hsa-miR-549a-3p
- hsa-miR-548d-5p
- hsa-miR-586
- hsa-miR-1539
- hsa-miR-1827
- hsa-miR-494-3p
- hsa-miR-550a-5p
- hsa-miR-331-5p
- hsa-miR-658
